pyrimidine deoxyribonucleotide binding (GO:0032556)
Mus musculus, miEAA, GO Annotations indirect mature

microRNAs (1):
mmu-miR-3470a
